Transcription factor: ZNF597 (zinc finger protein 597)
Species: Homo sapiens
Database: ChEA3, GTEx co-expression library
Content: the 300 genes whose expression follows the factor's most closely across GTEx samples

Co-expressed genes (300):
ZNF669, GTF2H2C, ZNF264, KTI12, MGAT2, ZNF699, UTP23, ZNF805, ZNF557, RECQL, MED1, SMCR8, ALG11, SLFN12, ENTPD1-AS1, ZNF155, ALG10B, SERPINE3, ALG10, TMEM185B, ZBTB2, NIPA2, XRN2, ZNF845, CHAMP1,
TRIM56, SPTY2D1, SLC7A6OS, M6PR, RBM27, HMGN4, CLP1, GABPB1, PGBD4, TIGAR, SRSF10, POLH, FAAP24, GNL3L, ZNF670-ZNF695, TAF2, SHOC2, LLPH, CENPL, SCAF11, RBM7, VRK2, ZNF813, DDX18, SMG8,
BRCA2, TMA16, DIS3, MTDH, ZCCHC7, TIPRL, TAF1A, ZNF850, SAAL1, DNAJC14, EXOSC3, HAUS2, SLC30A6, TGS1, HEATR1, CCDC59, POLR1F, ZNF26, NUP37, ZNF79, TMPPE, RHBDD1, C3orf38, GTF2H2, ERI1,
ASB7, QNG1, C4orf46, ZNF84, SNAP23, POLK, NIP7, TOR1A, QTRT2, AZI2, MCMBP, SLX4IP, TNPO3, MIS18BP1, VIRMA, ZSCAN20, ZNF570, FCF1, KLHL36, ZBTB24, ZNF490, ZNF322, ZNF701, NANP, POMK,
RBM12, SRBD1, POP1, KLLN, TRIM34, PIGBOS1, GART, ZNF765, POLR3C, FIP1L1, YTHDF3, FANCB, CENPBD1P, RIOK2, SNRPB2, ZNF611, PRPF18, CDC73, METTL18, CYP20A1, ZNFX1, ZNF852, CWC22, HAUS8, YY2,
LSM6, YME1L1, MOB1A, TMX1, KPNB1, SMNDC1, MASTL, ACTR3, DCAF13, ASCC3, SRFBP1, USP8, NUP153, ERCC8, SMG1P6, ZNF225, GUSBP5, LSM12, TBK1, BLOC1S4, BORA, KIAA1586, TTI2, MR1, PYROXD1,
PRKDC, PAK2, ABCE1, HAUS1, NPAT, ADAT1, ACTR2, CCDC71, UTP14A, TIRAP, EXO5, ZNF45, MYNN, CEP135, FAS, BCDIN3D, GTPBP4, PIGB, WDR3, RPS2P32, POT1, RNASEH1, ZNF224, CSTF1, MAGOH,
BRIX1, SOCS4, ZNF619, ANAPC1, SLC25A32, ADAM17, SUZ12, UBL7-DT, IKBIP, BOLA2, UTP3, HPS3, RNF2, AQR, ACTR8, TAF1B, STAT1, POLD3, ITGA4, PUS10, RAB8B, EXOSC9, NUDCD1, VPS26C, XRCC4,
WAPL, DCLRE1B, RBM15, TNFSF4, RAB3GAP2, ZNF93, ZFP69B, TANK, SLC16A1-AS1, NFKB1, SEC23IP, REST, CXorf38, SNRNP40, SHQ1, SNIP1, FBXO5, GTF2E1, LCMT2, ZNF526, MAK16, NOC3L, HELB, RSPRY1, BLOC1S5,
DDX6, DARS2, RFT1, SP2-AS1, HPS6, LINC01465, TIPIN, MRE11, NME6, THAP1, RNF4, ZNF625, ABHD13, ZNF281, GCC1, ANKRD33B, SNW1, SRP72, WDFY1, LINC00630, ZNF773, ZNF35, NCOA3, KBTBD4, MAD2L1BP,
ZNF222, STAG1, ZBTB11-AS1, CDC27, ZNF654, FDXACB1, SP100, TOPBP1, GTF2H1, FBXO22, CDC40, CD58, ARID3A, SH3GLB2, AP3M1, C5orf34, WASHC2C, CHEK1, RAP1B, APOBEC3C, MED30, POLR1B, TICAM2, CTR9, CCNT1,
CCT5, MOCS3, DDX21, YARS2, WRN, PTRH2, CCNJ, IGF2R, PMM2, ASTE1, RNGTT, FAM114A2, PARP11, DUSP12, IGF2BP3, CDC42EP3, SEC14L1P1, APOBEC3F, ZNF724, RAMAC, ZNF383, TBCCD1, NSUN3, CEBPZ, RFC3
